Gene set: regulation of extracellular matrix constituent secretion
Species: Homo sapiens
Database: Harmonizome dataset GO Biological Process Annotations 2023
Description: Any process that modulates the rate, frequency, or extent of the controlled release of molecules that form the extracellular matrix, including carbohydrates and glycoproteins by a cell or a group of cells. (Gene Ontology, GO_0003330)
Link: http://amigo.geneontology.org/amigo/term/GO_0003330
Set type: biological process
Association: gene-biological process associations from curated gene annotations
Measurement: association by literature curation

Genes (8):
ADTRP, BMP2, IER3IP1, NOTCH1, RGCC, RIC1, TNFRSF1A, TNFRSF1B
